chromosome 22q11.2 deletion syndrome, distal
Rattus norvegicus, Rat Genome Database disease ontology annotations

A chromosomal deletion syndrome that has material basis in deletion of the chromosome 22q11.2 region, distinct from DiGeorge syndrome and velocardiofacial syndrome.

Identifier: DOID:0060413
Synonyms: DiGeorge syndrome and Velocardiofacial syndrome; distal 22q11.2 microdeletion syndrome
Parent terms: is a 22q11 Deletion Syndrome
Evidence codes: ISO sequence orthology

Genes annotated directly (1):
- Abca3 (ATP binding cassette subfamily A member 3): ISO from ClinVar PMID:28492532
